negative regulation of voltage-gated calcium channel activity (GO:1901386)
Mus musculus, miEAA, GO Annotations mature

microRNAs (2):
- mmu-miR-106b-5p
- mmu-miR-93-5p
